# P9

Organism: Caenorhabditis elegans
Source: WormBase anatomy annotations

The ninth (count from anterior-most) of twelve postembryonic blast cells for ventral cord motorneurons, ventral hypodermis, vulva, male preanal ganglion; ventral hypodermis in L1.

Genes expressed here (37):
- unc-83 (KASH domain-containing protein;Nuclear migration protein unc-83): WBPaper00005053
- lpr-1 (Lipocalin domain-containing protein;Lipocln_cytosolic_FA-bd_dom domain-containing protein): WBPaper00032973
- elt-3 (Transcription factor elt-3): WBPaper00003515
- unc-40 (Netrin receptor unc-40): WBPaper00002571
- ref-2 (Zinc finger transcription factor ref-2): WBPaper00005355; WBPaper00029055; WBPaper00042262 | uncertain, WBPaper00033076
- nhr-25 (Nuclear hormone receptor family member nhr-25): WBPaper00004124
- plx-2 (Plexin-2): WBPaper00029396
- ets-4 (Transcription factor ets-4): WBPaper00004512
- dpy-7 (Cuticle collagen dpy-7): WBPaper00002736
- wrt-8 (Warthog protein 8 N-product): WBPaper00003717
- cye-1 (G1/S-specific cyclin-E): WBPaper00005708
- psa-3 (Transcriptional coregulator psa-3): WBPaper00027741
- apr-1 (Adenomatous polyposis coli protein;Adenomatous polyposis coli protein-related protein 1): WBPaper00003991
- pax-3 (Paired box protein 3 homolog): WBPaper00049356
- hbl-1 (C2H2-type domain-containing protein;Hunchback-like protein): WBPaper00003392; WBPaper00005909
- dpy-19 (C-mannosyltransferase dpy-19): WBPaper00004437
- unc-73 (CRAL-TRIO domain-containing protein;DH domain-containing protein;Rho guanine nucleotide exchange factor 26;Triple functional domain protein): WBPaper00003027; WBPaper00026785
- pry-1 (Axin-like protein pry-1): WBPaper00005278
- qua-1 (Protein qua-1): WBPaper00027129
- egl-18 (Putative transcription factor egl-18): WBPaper00006429
- nhr-40 (Nuclear hormone receptor family member nhr-40): WBPaper00028428
- daf-3 (Smad protein daf-3): WBPaper00002915
- mig-15 (Serine/threonine-protein kinase mig-15): uncertain, WBPaper00032247
- let-502 (Rho-associated protein kinase let-502): WBPaper00003517
- ceh-20 (Homeobox protein ceh-20): WBPaper00025016
- cul-2 (Cullin-2): WBPaper00003829
- vab-15 (Homeobox protein vab-15): WBPaper00004685
- lin-39 (Homeobox protein lin-39): WBPaper00027035
- lin-14 (Protein lin-14): WBPaper00001137
- pal-1 (Homeobox protein pal-1): uncertain, WBPaper00004499
- plx-1 (Sema domain-containing protein): WBPaper00005257
- unc-6 (Netrin unc-6): WBPaper00002378; WBPaper00036072
- flp-21 (GLGPRPLRF-amide): WBPaper00024197
- let-70 (Ubiquitin-conjugating enzyme E2 2): WBPaper00002501
- mab-5 (Homeobox protein mab-5): WBPaper00001798 | uncertain, WBPaper00001639
- daf-12 (Nuclear hormone receptor HR3;Nuclear hormone receptor family member daf-12): WBPaper00004181
- hlh-3 (Helix-loop-helix protein 3): WBPaper00031977

Identifier: WBbt:0006778
Parent terms: is a ventral cord blast cell
